positive regulation of timing of catagen
Rattus norvegicus, Gene Ontology annotations

Any process that activates or increases the frequency, rate or extent of timing of catagen, the regression phase of the hair cycle.

Identifier: GO:0051795
Parent terms: is a positive regulation of hair follicle maturation; is a regulation of timing of catagen
Regulates: positively regulates catagen
Aspect: biological process
Evidence codes: IEA electronic annotation; ISO sequence orthology; ISS sequence or structural similarity

Genes annotated directly (3):
- Gal (galanin and GMAP prepropeptide): involved in, IEA; ISO
- Msx2 (msh homeobox 2): acts upstream of or within, ISO
- Tgfb2 (transforming growth factor, beta 2): involved in, ISS; ISO
